Organism: Homo sapiens
Source: Probes & Drugs

Targets (8):
- ACVR1B (activin A receptor type 1B): inhibitor; biochemical pActivity 6.07
- MAPK10 (mitogen-activated protein kinase 10): inhibitor; biochemical pActivity 5.76
- NLK (nemo like kinase): inhibitor; biochemical pActivity 5.74
- MAPK14 (mitogen-activated protein kinase 14): inhibitor; biochemical pActivity 6.21
- DDX3X (DEAD-box helicase 3 X-linked): inhibitor; biochemical pActivity 5.76
- MAPK9 (mitogen-activated protein kinase 9): inhibitor; biochemical pActivity 5.79
- DDR1 (discoidin domain receptor tyrosine kinase 1): inhibitor; biochemical pActivity 6.02
- MAPKAPK2 (MAPK activated protein kinase 2): inhibitor; biochemical pActivity 6.07

Compound: RO5083957-000
